# primary hypoalphalipoproteinemia 1

Organism: Xenopus laevis
Source: Alliance of Genome Resources disease annotations
Evidence codes: IEA electronic annotation

A hypolipoproteinemia that is characterized by low levels of high-density lipoprotein in the blood and that has material basis in heterozygous mutation in the ABC1 gene on chromosome 9q31, which is also the site of mutations causing Tangier disease.

Associated genes (2):
- abca1.L (ATP binding cassette subfamily A member 1 L homeolog): implicated via orthology, IEA based on ABCA1 (Hsa)
- abca1.S (ATP binding cassette subfamily A member 1 S homeolog): implicated via orthology, IEA based on ABCA1 (Hsa)

Identifier: DOID:0080957
Synonyms: familial HDL deficiency; familial HDL lipoprotein deficiency disease; familial high density lipoprotein deficiency; familial high density lipoprotein deficiency disease; HDL deficiency, type 2; low serum HDL cholesterol
Parent terms: is a Hypoalphalipoproteinemias
